microRNA set: AP-type membrane coat adaptor complex
Species: Homo sapiens
Database: miEAA, miRPathDB GO Cellular component mature

microRNAs (1):
- hsa-miR-15b-5p
